Disease: Muscular Dystrophy, Animal
Species: Homo sapiens
Database: Rat Genome Database disease ontology annotations
Description: MUSCULAR DYSTROPHY that occurs in VERTEBRATE animals.
Identifier: DOID:9000887
Synonyms: Animal Muscular Dystrophies
Parent terms: is a Animal Diseases; is a muscular dystrophy
Evidence codes: EXP inferred from experiment; ISO sequence orthology

Genes annotated directly (4):
- DMD (dystrophin): EXP from CTD PMID:22795790
- FKRP (fukutin related protein): ISO PMID:20675713; ISO PMID:21224063
- MTOR (mechanistic target of rapamycin kinase): ISO PMID:20008564
- PPARGC1A (PPARG coactivator 1 alpha): EXP from CTD PMID:22795790
